Organism: Homo sapiens
Source: TFLink, small-scale evidence

Targets (1):
- FASLG (Fas ligand): inferred by curator [TRRUST]; PMID 29087512, 14563113

Transcription factor: PDCD11 (programmed cell death 11)
